# nodal myocyte, heart

Organism: Homo sapiens
Source: Human Reference Atlas ASCT+B tables
Organ: heart

Gene markers (2):
- GJC1 (gap junction protein gamma 1)
- HCN4 (hyperpolarization activated cyclic nucleotide gated potassium channel 4)

Located in: atrioventricular node
